microRNA set: negative regulation of interleukin-23 production (GO:0032707)
Species: Mus musculus
Database: miEAA, GO Annotations indirect mature

microRNAs (14):
- mmu-let-7e-5p
- mmu-miR-124-3p
- mmu-miR-182-5p
- mmu-miR-1b-5p
- mmu-miR-203-3p
- mmu-miR-27a-3p
- mmu-miR-3097-5p
- mmu-miR-425-5p
- mmu-miR-466b-3p
- mmu-miR-466c-3p
- mmu-miR-466f-3p
- mmu-miR-466m-3p
- mmu-miR-466o-3p
- mmu-miR-466p-3p
